# guanine deaminase activity

Organism: Homo sapiens
Source: Gene Ontology annotations
Aspect: molecular function
Evidence codes: EXP inferred from experiment; IBA biological aspect of ancestor; IEA electronic annotation; TAS traceable author statement

Catalysis of the reaction: guanine + H2O + H+ = xanthine + NH4+.

Genes annotated directly (1):
- GDA (guanine deaminase): enables, TAS PMID:10075721; EXP PMID:22662200; IEA; IBA

Identifier: GO:0008892
Parent terms: is a hydrolase activity, acting on carbon-nitrogen (but not peptide) bonds, in cyclic amidines; is a deaminase activity
